# GO0005640 nuclear outer membrane

Organism: Homo sapiens
Source: miEAA, miRWalk GO mature

microRNAs (45):
hsa-miR-29a-3p, hsa-miR-421, hsa-miR-148b-3p, hsa-miR-132-3p, hsa-let-7b-5p, hsa-miR-769-3p, hsa-miR-15b-5p, hsa-miR-124-3p, hsa-miR-342-5p, hsa-miR-340-5p, hsa-miR-34a-5p, hsa-miR-484, hsa-miR-21-5p, hsa-miR-130b-3p, hsa-miR-425-5p, hsa-miR-192-5p, hsa-miR-328-3p, hsa-miR-1226-3p, hsa-miR-30a-5p, hsa-miR-1-3p, hsa-miR-215-5p, hsa-miR-877-5p, hsa-miR-96-5p, hsa-miR-185-5p, hsa-miR-98-5p,
hsa-miR-155-5p, hsa-miR-26b-5p, hsa-miR-615-3p, hsa-miR-25-3p, hsa-miR-1260b, hsa-miR-562, hsa-miR-1296-5p, hsa-miR-205-5p, hsa-miR-7-5p, hsa-miR-16-5p, hsa-miR-183-5p, hsa-miR-23b-3p, hsa-miR-335-5p, hsa-miR-92a-3p, hsa-miR-18a-3p, hsa-miR-9-5p, hsa-miR-125b-5p, hsa-miR-193b-3p, hsa-miR-361-5p, hsa-miR-877-3p
